Osteomalacia
Homo sapiens, Enrichr library Rare Diseases AutoRIF ARCHS4 Predictions

Set type: genes associated with a disease
Resource: https://amp.pharm.mssm.edu/geneshot/

Genes (200):
ABCC1, ABCD1, ACP2, ACTN1, ACTN4, ADAM9, AKT1, AKT1S1, ALDH4A1, ANGPTL2, ANO6, ANXA11, ANXA5, APH1A, APLP2, ARHGAP31, ARHGEF10L, ARHGEF11, ATRN, BCL3, C1R, C1RL, C1S, C2, CAPNS1,
CD151, CD63, CD81, CDC42BPB, CEBPB, CERS2, CFB, CHAD, CHMP4B, CHPF2, CKAP4, CLCN7, CLPTM1, CNOT12, COL10A1, COL16A1, CTDSP1, CTSA, CTSB, CTSD, CTSZ, CYFIP1, DAB2, DNM2, EFEMP2,
EMILIN1, ENG, EPAS1, ERF, FAM20C, FCGRT, FKBP10, FLII, FNDC3B, FOSL2, FURIN, GAA, GANAB, GNAI2, GNS, GPR107, GRINA, GRN, H6PD, HDLBP, HEXB, HTRA1, IGF2R, IL13RA1, INF2,
INPPL1, ISY1-RAB43, ITGB1, ITGB5, KHNYN, KIAA2013, LAMB2, LAMC1, LAMP1, LASP1, LMNA, LRP1, LRP10, LTBP2, MAFK, MAN2B1, MAPKAPK2, METRNL, MGAT1, MGAT4B, MINK1, MMP14, MOGS, MRC2, MVP,
MXRA8, MYH9, MYO1C, MYO1D, MYO1E, MYO9B, MYOF, NAGLU, NDST1, NECTIN2, NFE2L1, NIBAN2, NOMO1, NOMO2, NUCB1, OGFR, OSMR, P4HB, PACSIN2, PGAP6, PI4K2A, PICALM, PLCB3, PLEKHM2, PLEKHO2,
PLOD1, PLXNB2, PLXND1, PNPLA6, POR, PPARD, PPP1R12C, PSAP, PXDC1, RAB11FIP5, RAB35, RAB5C, RCN3, RRAS, RRBP1, RXRA, SBNO2, SCAF1, SDF4, SEC61A1, SH3PXD2A, SIRPA, SLC12A4, SLC15A3, SLC16A3,
SLC36A1, SLC38A10, SLC39A13, SLC39A14, SLC39A7, SLC4A2, SNX33, SNX9, SORBS3, SPHK1, SPSB1, SQOR, SQSTM1, SRC, SRXN1, STEAP3, SUPT6H, SURF4, TAOK2, TBC1D2, TBC1D2B, TBC1D9B, TFE3, TGFBR2, TGOLN2,
TICAM1, TIMP2, TLN1, TMBIM1, TMEM127, TMEM214, TMEM63B, TNFRSF1A, TNIP1, TNS3, TOM1, TPCN1, TPM4, TPP1, TSPAN4, TTYH3, UPF1, VASN, VASP, WDR1, WDR81, ZC3H7B, ZDHHC5, ZSWIM8, ZYX
